Organism: Mus musculus
Source: Enrichr library MGI Mammalian Phenotype 2017
Set type: genes associated with a phenotype

Genes (12):
Acer1 Asah1 Cers4 Cers6 Degs1 Elovl1 Hprt1 Npc1 Sgms1 Sgpp1 Sgpp2 Smpd1

Gene set: MP:0012232 abnormal ceramide level
